# Formation Of A Pool Of Free 40S Subunits

Organism: Homo sapiens
Source: Enrichr library Reactome Pathways 2024
Set type: genes taking part in a curated pathway
Resource: https://reactome.org/download-data

Genes (106):
- RPS10 (ribosomal protein S10)
- RPL27A (ribosomal protein L27a)
- RPS15 (ribosomal protein S15)
- 28S RRNA
- RPS27L (ribosomal protein S27 like)
- RPL36 (ribosomal protein L36)
- EIF3J (eukaryotic translation initiation factor 3 subunit J)
- RPL31 (ribosomal protein L31)
- RPS4Y2 (ribosomal protein S4 Y-linked 2)
- RPL30 (ribosomal protein L30)
- RPL10A (ribosomal protein L10a)
- EIF3D (eukaryotic translation initiation factor 3 subunit D)
- EIF3L (eukaryotic translation initiation factor 3 subunit L)
- RPS24 (ribosomal protein S24)
- RPL41 (ribosomal protein L41)
- RPS16 (ribosomal protein S16)
- RPL18A (ribosomal protein L18a)
- RPS3 (ribosomal protein S3)
- RPL18 (ribosomal protein L18)
- RPS26 (ribosomal protein S26)
- RPL36A (ribosomal protein L36a)
- RPLP0 (ribosomal protein lateral stalk subunit P0)
- EIF3E (eukaryotic translation initiation factor 3 subunit E)
- RPS7 (ribosomal protein S7)
- 18S RRNA
- EIF1AX (eukaryotic translation initiation factor 1A X-linked)
- 5.8S RRNA
- RPS19 (ribosomal protein S19)
- RPL35A (ribosomal protein L35a)
- RPL29 (ribosomal protein L29)
- RPL26L1 (ribosomal protein L26 like 1)
- RPL13A (ribosomal protein L13a)
- EIF3F (eukaryotic translation initiation factor 3 subunit F)
- RPL13 (ribosomal protein L13)
- RPL38 (ribosomal protein L38)
- RPL36AL (ribosomal protein L36a like)
- RPS9 (ribosomal protein S9)
- RPL15 (ribosomal protein L15)
- RPS11 (ribosomal protein S11)
- EIF3G (eukaryotic translation initiation factor 3 subunit G)
- RPS4X (ribosomal protein S4 X-linked)
- FAU (FAU ubiquitin like and ribosomal protein S30 fusion)
- UBA52 (ubiquitin A-52 residue ribosomal protein fusion product 1)
- RPS28 (ribosomal protein S28)
- RPS2 (ribosomal protein S2)
- RPL28 (ribosomal protein L28)
- RPS27A (ribosomal protein S27a)
- RPL35 (ribosomal protein L35)
- RPSA (ribosomal protein SA)
- RPL32 (ribosomal protein L32)
- RPL3L (ribosomal protein L3 like)
- RPS12 (ribosomal protein S12)
- RPLP1 (ribosomal protein lateral stalk subunit P1)
- RPL21 (ribosomal protein L21)
- RPL10 (ribosomal protein L10)
- RPL5 (ribosomal protein L5)
- 5S RRNA
- EIF3I (eukaryotic translation initiation factor 3 subunit I)
- RPL10L (ribosomal protein L10 like)
- RPL11 (ribosomal protein L11)
- RPL37A (ribosomal protein L37a)
- EIF3K (eukaryotic translation initiation factor 3 subunit K)
- RPL39 (ribosomal protein L39)
- RPS3A (ribosomal protein S3A)
- RPL3 (ribosomal protein L3)
- RPL7A (ribosomal protein L7a)
- RPS18 (ribosomal protein S18)
- RPS21 (ribosomal protein S21)
- RPS23 (ribosomal protein S23)
- RPS13 (ribosomal protein S13)
- EIF3C (eukaryotic translation initiation factor 3 subunit C)
- RPL9 (ribosomal protein L9)
- RPS6 (ribosomal protein S6)
- EIF3M (eukaryotic translation initiation factor 3 subunit M)
- RPL39L (ribosomal protein L39 like)
- RPS25 (ribosomal protein S25)
- RPS8 (ribosomal protein S8)
- RPL23 (ribosomal protein L23)
- RPS4Y1 (ribosomal protein S4 Y-linked 1)
- RPS27 (ribosomal protein S27)
- RPL14 (ribosomal protein L14)
- RPL4 (ribosomal protein L4)
- EIF3A (eukaryotic translation initiation factor 3 subunit A)
- RPL34 (ribosomal protein L34)
- RPS14 (ribosomal protein S14)
- RPL12 (ribosomal protein L12)
- RPL26 (ribosomal protein L26)
- RPS15A (ribosomal protein S15a)
- RPL8 (ribosomal protein L8)
- RPL23A (ribosomal protein L23a)
- RPL24 (ribosomal protein L24)
- EIF3B (eukaryotic translation initiation factor 3 subunit B)
- RPS20 (ribosomal protein S20)
- RPS5 (ribosomal protein S5)
- RPL22L1 (ribosomal protein L22 like 1)
- RPL17 (ribosomal protein L17)
- RPL37 (ribosomal protein L37)
- RPL7 (ribosomal protein L7)
- RPL27 (ribosomal protein L27)
- RPS29 (ribosomal protein S29)
- EIF3H (eukaryotic translation initiation factor 3 subunit H)
- RPS17 (ribosomal protein S17)
- RPL22 (ribosomal protein L22)
- RPLP2 (ribosomal protein lateral stalk subunit P2)
- RPL19 (ribosomal protein L19)
- RPL6 (ribosomal protein L6)
